Gene set: transcriptionally active chromatin (GO:0035327)
Species: Drosophila melanogaster
Database: FlyEnrichr library GO Cellular Component 2018
Set type: genes annotated to a Gene Ontology cellular component

Genes (32):
Ada2a, atms, B52, caz, CG12674, CG9899, Chd3, comr, Csl4, Ctr9, Eip93F, EloA, Ice1, lilli, MBD-R2, Mi-2, Moe, nclb, Nipped-B, p53, PCID2, Rbp1, Rtf1, SA1, Set1,
Ski6, SMC1, Spt6, su(sable), Su(Tpl), upSET, Utx
